Organism: Homo sapiens
Source: LncTarD

Positively regulated targets (3):
- CDK9 (cyclin dependent kinase 9): Urinary bladder cancer, ceRNA(miR-298), cell proliferation(+);cell metastasis(+); PMID 30394665
- FUT4 (fucosyltransferase 4): Breast cancer, ceRNA(miR-493), tumorigenesis(+); PMID 31839366
- GAS6 (growth arrest specific 6): Melanoma, cell proliferation(+);apoptosis process(-); PMID 31162889

Regulator (lncRNA or gene): GAS6-DT (GAS6 divergent transcript)
